Organism: Danio rerio
Source: Alliance of Genome Resources curated wild-type expression
Aspect: zebrafish anatomy

Genes expressed here (11):
- sod1 (superoxide dismutase 1, soluble): (Pharyngula:Prim-25, RNA in situ) PMID:28681995
- adamts13 (ADAM metallopeptidase with thrombospondin type 1 motif, 13): (Larval:Day 4, RNA in situ) PMID:41051174; (Larval:Day 5, RNA in situ) PMID:41051174; 1 more
- flt4 (fms related receptor tyrosine kinase 4): (Pharyngula:Prim-25, RNA in situ) PMID:19458328
- sod3b (superoxide dismutase 3, extracellular b): (Pharyngula:Prim-25, RNA in situ) PMID:28681995
- ccdc3b (coiled-coil domain containing 3b): (Larval:Day 5, RNA in situ) PMID:26740941; (Hatching:Long-pec, RNA in situ) PMID:26740941
- foxc1a (forkhead box C1a): (Pharyngula:Prim-25, RNA in situ) PMID:19458328; (Pharyngula:Prim-5, RNA in situ) PMID:19458328
- cldn5a (claudin 5a): (Hatching:Pec-fin, RNA in situ) PMID:20653957
- sod2 (superoxide dismutase 2, mitochondrial): (Pharyngula:Prim-25, RNA in situ) PMID:28681995
- nrp2b (neuropilin 2b): (Larval:Days 7-13, RNA in situ) PMID:33595613
- lmx1bb (LIM homeobox transcription factor 1, beta b): (Pharyngula:High-pec, RNA in situ) PMID:19500562
- cldn5b (claudin 5b): (Hatching:Pec-fin, RNA in situ) PMID:20653957

Structure: hyaloid vessel
Vessels that are associated with the posterior region of the lens.
Identifier: ZFA:0005046
Synonyms: hyaloid vessels
Parent terms: is a ocular blood vessel
Child terms with annotated genes: hyaloid artery (2); hyaloid vein (2)
